Organism: Mus musculus
Source: Gene Ontology annotations
Aspect: biological process
Evidence codes: ISO sequence orthology

Genes annotated directly (1):
- Slc18a2 (solute carrier family 18 (vesicular monoamine), member 2): involved in, ISO

Further genes annotated to more specific terms (15):
Asic1, Ggcx, Gnao1, Gpm6b, Htr6, Nf1, Nos1, Pnkd, Ppp1r9a, Prkn, Slc18a1, Slc30a1, Snca, Syt1, Syt4

GO term: negative regulation of neurotransmitter transport
Any process that stops, prevents, or reduces the frequency, rate or extent of the directed movement of a neurotransmitter into, out of or within a cell, or between cells, by means of some agent such as a transporter or pore.
Identifier: GO:0051589
Synonyms: down regulation of neurotransmitter transport; down-regulation of neurotransmitter transport; downregulation of neurotransmitter transport
Parent terms: is a negative regulation of transport; is a regulation of neurotransmitter transport
Regulates: negatively regulates neurotransmitter transport
Child terms with annotated genes: negative regulation of neurotransmitter secretion (11); negative regulation of neurotransmitter uptake (4)
